PD090013
Homo sapiens, Probes & Drugs

Targets (10):
- ADRA1A (adrenoceptor alpha 1A): biochemical pActivity 6.62
- ADRA1B (adrenoceptor alpha 1B): biochemical pActivity 6.62
- ADRA1D (adrenoceptor alpha 1D): biochemical pActivity 6.62
- DRD1 (dopamine receptor D1): biochemical pActivity 7.04
- DRD2 (dopamine receptor D2): biochemical pActivity 7.04
- DRD3 (dopamine receptor D3): biochemical pActivity 7.04
- DRD4 (dopamine receptor D4): biochemical pActivity 7.04
- DRD5 (dopamine receptor D5): biochemical pActivity 7.04
- HTR1A (5-hydroxytryptamine receptor 1A): biochemical pActivity 8.24
- HTR2A (5-hydroxytryptamine receptor 2A): biochemical pActivity 6.59
